Dehydroascorbate reductases (DHAR)
Drosophila melanogaster, FlyBase gene groups

Identifier: FBgg0001704
Parent terms: subgroup of Sulfur oxidoreductases, quinone as acceptor (OXRSQ)

Members (4):
GstO3, se, GstO1, GstO2
